# Arachnoid hemangiomatosis

Organism: Homo sapiens
Source: DisGeNET, all sources
Class: Finding

Score 0.1 to 0.3 (15):
DLST, FH, GNAQ, MAX, MDH2, RET, SDHA, SDHB, SDHC, SDHD, VHL, SLC25A11, KIF1B, SDHAF2, TMEM127

UMLS: C4022998
